Organism: Homo sapiens
Source: Human Phenotype Ontology gene annotations

Genes with this phenotype in their diseases (1):
- WNT10A (Wnt family member 10A): Schopf-Schulz-Passarge syndrome (OMIM:224750)

Phenotype: Poroma
A benign, well circumscribed sweat gland neoplasm with eccrine or apocrine differentiation. It usually presents as a solitary, dome-shaped papule, nodule, or plaque on acral sites. It is characterized by a proliferation of uniform basaloid cells in the dermis and it is associated with the presence of focal ductal and cystic structures [NCIT:C27273].
Identifier: HP:0031405
Parent terms: is a Skin appendage neoplasm
